superoxide dismutase activity
Rattus norvegicus, Gene Ontology annotations

Catalysis of the reaction: 2 superoxide + 2 H+ = O2 + H2O2.

Identifier: GO:0004784
Synonyms: superoxide:superoxide oxidoreductase activity
Parent terms: is a antioxidant activity; is a oxidoreductase activity, acting on superoxide radicals as acceptor
Aspect: molecular function
Evidence codes: EXP inferred from experiment; IBA biological aspect of ancestor; IDA direct assay; IEA electronic annotation; IMP mutant phenotype; ISO sequence orthology; ISS sequence or structural similarity

Genes annotated directly (5):
- Sod2 (superoxide dismutase 2): enables, IDA PMID:12107766; IDA PMID:15642720; IDA PMID:15642785; IEA; 3 more
- Cygb (cytoglobin): enables, IEA; ISS; ISO
- Sod1 (superoxide dismutase 1): enables, IDA PMID:10640619; IDA PMID:12514262; IMP PMID:17324120; IDA PMID:2703531; 4 more
- Sod3 (superoxide dismutase 3): enables, EXP PMID:8227019; IDA PMID:8643556; IEA; IBA; 1 more
- Nqo1 (NAD(P)H quinone dehydrogenase 1): enables, IMP PMID:17901563
